Organism: Homo sapiens
Source: LncTarD

Negatively regulated targets (1):
- TLR4 (toll like receptor 4): Papillary thyroid carcinoma, ceRNA(miR-330-5p), cell proliferation(+);cell migration(+);cell invasion(+);tumorigenesis(+); PMID 31894666

Regulator (lncRNA or gene): LINC00311 (long independently transcribed non-coding RNA 311)
